# MP0001663 abnormal digestive system

Organism: Mus musculus
Source: Enrichr library MGI Mammalian Phenotype Level 3
Set type: genes associated with a phenotype

Genes (450):
Etv6, Chrm5, Rag1, Slc9a3, Col2a1, Ptpn6, Myh11, Acvrl1, Prkg2, Rfx6, Ffar2, Il2ra, Mep1a, Tlr9, Fes, Tlr4, Slc34a3, Sigirr, Asm2, Egfr, Nkx2-3, Trp73, Tfrc, Il23a, Pik3cd,
Ednrb, Fas, Gpdc2, Lyz2, Nr3c1, Nfatc1, Atp4a, Spry2, Ibdq2, Drd1, Sox2, Mapkapk2, Apoe, Reln, Il33, Adam17, St6gal1, Atp4b, Sh3bp2, Tsix, Kcne1, Tlr5, Plg, Mark2, Il18,
Fgfr1, Otx1, Tcrb, Hoxa13, Tcra, Abca1, Socs3, Cdcs5, B9d2, Il4, Ccl25, Top3b, Mylk, Slc23a1, Zfp148, Ercc5, Cdcs6, Map3k8, Il2rg, Eif2ak3, Cd44, Nss1, Pla2g1b, Gpdc1, Ins1,
Tfcp2l1, Fermt1, Chab6, Tnbs2, Rigi, Il12b, Ptgs1, Ern2, Fgfr2, Nos1, Kit, Plagl2, Cyld, Gdnf, Gcnt3, Spdef, Scnn1b, Akp3, Hgfac, Cdcs3, Il10ra, Ssial2, Atp12a, Cbfa2t2, Chab4,
Mapk11, Hoxa5, Oprk1, Ascl2, Ephb6, Ptf1a, Dll1, Ate1, Ctla4, Nil, Clcn2, Il2, Zfp385a, Lepr, Kcne3, Ddi2, Dlx2, Nfkbid, Gfus, Pts, Il11ra1, Cacnb4, Tie1, Fgf9, Chab2,
Prkg1, F2r, Grhl3, Il25, Cebpe, Lgals3, Runx3, Gpx1, Cfmq2, Retnla, Ssial4, Chrm1, Mogat2, Mgat2, Fzd4, Uchl1, Atg16l1, Tgfb1, Clock, Sials, Slc26a1, Neurog3, Itpkb, Ckmt1, Sall1, Ctsb,
Efs, H2-Ab1, Pcsk1, Cckbr, Ephb2, ASQ1, Slc22a1, Chab5, Dio2, Slc10a2, Foxl1, Slc9a4, Il17a, Slc26a3, Socs1, Nkx3-1, Pdpn, Itgb7, Pgm3, Mmp9, Pnlip, Dssc2, Cul4a, Psap, Rab8a,
En2, Fcer2a, Cdcs1, Dmbt1, Stat3, Drosha, Ntsr1, Ifng, St14, Alb, Foxo3, Slc12a2, Gasa4, Chrm3, Cpe, Guca2a, Ltb, Ptgs2, Was, Bcr, Nfkb1, Kcne2, Bhlha15, Npc1l1, Slc5a8,
Il17f, Guca2b, Clps, Ctss, Il10, Cyp8b1, Mir155, Snca, Trp53inp1, Smad3, Ca2, Ptprc, Kitl, Itgb1, Pecam1, Foxo1, Gasa3, Il6st, Dst, Ccnd1, Npy, Btk, Abcg8, Cdcs2, Mmp7,
Lig4, Ca9, Gfra1, Hrh2, Serpini2, Fcgr2b, Nedd4l, Abcg5, Vdr, Ctsl, Tnfaip8l2, Rad23b, Sav1, Mapk9, P2ry4, Krt8, H2-T18, Il12rb2, Casp1, Gulo, Ocln, Pdx1, Mt1, Smtn, Lipe,
Ldb3, Ccr9, B2m, Rag2, Ikzf1, Cdcs9, Igh-J, Mst1, Trpc1, Elf3, Pms2, Hif1a, Gpr39, Tff2, Gnai2, Itgb3, Foxp3, Lyn, Il22, Slit3, Nr0b2, Cdcs8, Sirt6, Chab1, Fut2,
Clec7a, Slc9a1, Ttc7, Sulf1, Sox10, Erbb3, Slc26a9, Cdkn1c, Ahr, Hfgi1, Ffar3, Tfpi, Treh, Ssial1, Fermt3, Pnliprp2, Tmpo, Tnbs1, Abcc4, Kif26a, Clec1b, Jak3, AEC1, Gimap5, Nr5a2,
Elavl1, Cerk, E2f1, Rela, Ccr2, Pdyn, Retnlb, Itgav, Npr2, Dnajc10, Hsd17b4, Icam1, Gucy2c, Sst, cri, Lif, Gast, Chab7, Ssial3, B4galnt2, Ereg, Slc51a, Olfm4, Rbp2, Drd2,
Ctnnb1, Itga2b, Relb, Gucy1b1, Atoh1, Slc30a7, Glg1, Ncoa3, Slc4a4, Runx1t1, Smarcb1, Stk11, Tff1, Slc26a7, Rorc, Prkdc, Ighmbp2, Ikbkb, Slc4a2, Grk5, Tbx21, Dio1, Ghsr, Ccr5, Il10rb,
Cfmq3, Gasa1, Bbs2, Cckar, Chrnb2, Gadd45gip1, Cdkn1a, Muc2, Abcb4, Ncoa6, Cxcr4, Foxq1, Jam3, Trpv6, Itgb4, Kcnn4, Lep, Hsd3b7, Espn, Ccr7, Lasp1, Nrtn, Dssc1, Prkar1a, Hfgi2,
Col19a1, Itpr2, Pcid2, Slc9a2, Nos2, Nfe2l2, Cdh1, Ubr1, Oxt, Map3k7, Cdcs10, Pigr, Jchain, Cdcs7, Soat2, Mbtps1, Gpdc3, Gasa2, Pitpna, Ccl21a, Sytl2, Kcnma1, Phex, Cisd2, Slc4a9,
Myd88, Spta1, Cdcs4, Slc15a1, Ptpn2, Nod2, Tnfaip3, Esr2, Kcnq1, Chab3, Cfmq1, Alpl, Vwf, Muc1, Gja4, Slc2a4, Cftr, Thra, Irag1, Cldn15, Cel, Aqp3, Ebi3, Agr2, Wwtr1,
Ibdq1, Cdh23, Plast1a, Oprm1, Aqp5, Slc26a6, Gfra2, Plast1b, Tff3, Sharpin, Apoa4, Cyp7a1, Apc, Tmprss6, Zfp36l2, Bbs4, Terc, Hmox2, Nkx6-3, Cav1, Dgat1, Aire, Calcrl, Tcrd
